# hsa-miR-605-5p

Organism: Homo sapiens
Source: DIANA-TarBase v9

Genes raised by the microRNA, by qPCR (1):
TP53

Targets supported by CLASH (2):
- TMEM64 (transmembrane protein 64)
- YBX1 (Y-box binding protein 1)

Targets supported by Luciferase Reporter Assay, Western Blot (1):
MDM2

Targets supported by PAR-CLIP (40):
STRAP, AGPAT5, DNAJB12, BAG2, TMBIM6, EIF2AK1, PABIR3, SLC6A4, FLCN, SIX4, HACD3, RBM3, IER3IP1, PTCH1, RPLP2, SMARCC2, WDR26, LRPPRC, AKT3, MTMR9, NUCKS1, ZSWIM6, ZNF711, TGFBRAP1, ZNF292,
NFAT5, BBS10, CBX5, DEK, CFAP418, HSP90B1, SETD5, METTL9, TRAPPC11, AGO1, DDX5, BRD4, PRPF39, TTN, QKI
